Phenotype: decreased UMP 5'-nucleotidase activity
Species: Schizosaccharomyces pombe
Database: PomBase single-locus phenotype annotations
Description: A molecular function phenotype in which the observed rate of UMP 5'-nucleotidase activity is decreased.
Identifier: FYPO:0008354
Parent terms: is a abnormal 5'-nucleotidase activity

Genes whose perturbation gives this phenotype (1):
- SPOM_SPAC24B11.05 (pyrimidine 5'-nucleotidase): ifn1-R50N (amino_acid_mutation, Not assayed or wild type, Enzyme assay data) PMID:41744897
